p53 binding
Xenopus laevis, Gene Ontology annotations

Binding to one of the p53 family of proteins.

Identifier: GO:0002039
Parent terms: is a protein binding
Aspect: molecular function
Evidence codes: IEA electronic annotation; ISS sequence or structural similarity

Genes annotated directly: enables, ISS (5):
usp10.S, brd4.L, usp10.L, brd4.S, stk11.L

Genes annotated directly: enables, IEA (11):
ehmt2.L tp53bp2.S chd8.L mapkapk5.S chd8.S tp53bp2.L ppp1r13l.S mapkapk5.L ppp1r13b.L ppp1r13l.L ehmt1.L
